# dentatorubral-pallidoluysian atrophy

Organism: Homo sapiens
Source: Rat Genome Database disease ontology annotations
Evidence codes: IAGP association of genotype and phenotype

An autosomal dominant cerebellar ataxia that has material basis in expansion of CAG triplet repeats (glutamine) encoding a polyglutamine tract in the atrophin-1 protein.

Genes annotated directly (1):
- ATN1 (atrophin 1): IAGP from OMIM

Identifier: DOID:0060162
Synonyms: ataxia, chorea, seizures, and dementia; DRPLA; Haw River syndrome; HRS; myoclonic epilepsy with choreoathetosis; Naito Oyanagi disease
Parent terms: is a autosomal dominant cerebellar ataxia; is a progressive myoclonus epilepsy
